# hydrolase activity, hydrolyzing O-glycosyl compounds

Organism: Dictyostelium discoideum
Source: Gene Ontology annotations
Aspect: molecular function
Evidence codes: IBA biological aspect of ancestor; IEA electronic annotation

Catalysis of the hydrolysis of any O-glycosyl bond.

Genes annotated directly (4):
- DDB_G0276215 (hypothetical protein): enables, IBA; IEA
- DDB_G0277045 (hypothetical protein): enables, IBA; IEA
- DDB_G0288289 (beta-xylosidase-like protein): enables, IEA; IBA
- gaa (alpha-glucoside hydrolase): enables, IEA; IBA

Genes annotated directly: enables, IEA (45):
- glb1 (glycoside hydrolase family 35 protein)
- DDB_G0286277 (hypothetical protein)
- nagB (glycoside hydrolase family 20 protein)
- DDB_G0292968 (hypothetical protein)
- DDB_G0277355 (hypothetical protein)
- DDB_G0271314 (hypothetical protein)
- celA (cellulase 270-6)
- DDB_G0280263 (glycoside hydrolase family 16 protein)
- DDB_G0282589 (hypothetical protein)
- DDB_G0289953 (hypothetical protein)
- DDB_G0279995 (hypothetical protein)
- glgB (1,4-alpha-glucan branching enzyme)
- DDB_G0286025 (galactose-binding domain-containing protein)
- nagD (glycoside hydrolase family 20 protein)
- DDB_G0286321 (hypothetical protein)
- nagC (glycoside hydrolase family 20 protein)
- DDB_G0284295 (hypothetical protein)
- DDB_G0291524 (glycoside hydrolase family 27 protein)
- DDB_G0292848 (hypothetical protein)
- modA (alpha-glucosidase II)
- DDB_G0281077 (hypothetical protein)
- DDB_G0281079 (hypothetical protein)
- DDB_G0293762 (carbohydrate-binding domain-containing protein)
- DDB_G0268446 (cellobiohydrolase I)
- DDB_G0283077 (hypothetical protein)
- DDB_G0286649 (hypothetical protein)
- ecmD (cellulose-binding domain-containing protein)
- melA (hypothetical protein)
- DDB_G0286061 (hypothetical protein)
- DDB_G0284239 (hypothetical protein)
- nagE (glycoside hydrolase family 20 protein)
- ecmC (cellulose-binding domain-containing protein)
- staA (cellulose-binding domain-containing protein)
- DDB_G0292446 (hypothetical protein)
- ecmG (cellulose-binding domain-containing protein)
- DDB_G0270074 (hypothetical protein)
- glb2 (glycoside hydrolase family 35 protein)
- DDB_G0280277 (hypothetical protein)
- nagA (glycoside hydrolase family 20 protein)
- DDB_G0275917 (hypothetical protein)
- DDB_G0270190 (cellulose-binding domain-containing protein)
- staB (cellulose-binding domain-containing protein)
- ecmL (cellulose-binding domain-containing protein)
- gluA (beta glucosidase)
- DDB_G0292054 (hypothetical protein)

Genes annotated directly: enables, IBA (4):
- DDB_G0279145 (glycosidase superfamily protein)
- athl1 (acid trehalase-like protein 1)
- DDB_G0281313 (hypothetical protein)
- DDB_G0276205 (hypothetical protein)

Further genes annotated to more specific terms (44):
- DDB_G0268520 (hypothetical protein)
- manC (hypothetical protein)
- alyC (hypothetical protein)
- DDB_G0284395 (glycoside hydrolase family 47 protein)
- manF (hypothetical protein)
- parG (poly glycohydrolase)
- manB (hypothetical protein)
- manE (hypothetical protein)
- DDB_G0278563 (hypothetical protein)
- DDB_G0278171 (hypothetical protein)
- DDB_G0276439 (glycoside hydrolase family 25 protein)
- DDB_G0277051 (glycoside hydrolase family 47 protein)
- cf50-2 (component of the counting factor complex)
- DDB_G0268754 (glycoside hydrolase family 47 protein)
- agl (glycogen debranching enzyme)
- naglu (hypothetical protein)
- alyL (amy family lysozyme-like protein)
- DDB_G0276661 (hypothetical protein)
- DDB_G0283473 (hypothetical protein)
- DDB_G0279941 (hypothetical protein)
- alyA (hypothetical protein)
- alyD-1 (hypothetical protein)
- DDB_G0278071 (hypothetical protein)
- alyB (hypothetical protein)
- alyD-2 (hypothetical protein)
- amyA (hypothetical protein)
- rcdBB (random cDNA clone veg113)
- DDB_G0268090 (glycoside hydrolase family 18 protein)
- DDB_G0284393 (glycoside hydrolase family 47 protein)
- DDB_G0291137 (hypothetical protein)
- manA (hypothetical protein)
- DDB_G0274831 (glycoside hydrolase family 24 protein)
- DDB_G0274181 (glycoside hydrolase family 25 protein)
- DDB_G0293492 (glycoside hydrolase family 25 protein)
- DDB_G0274291 (glycoside hydrolase family 24 protein)
- cf50-1 (component of the counting factor complex)
- manG (hypothetical protein)
- alfA (hypothetical protein)
- DDB_G0292918 (glycoside hydrolase family 47 protein)
- DDB_G0293566 (glycoside hydrolase family 25 protein)
- DDB_G0280145 (glycoside hydrolase family 63 protein)
- DDB_G0284391 (glycoside hydrolase family 47 protein)
- cf45-1 (component of the counting factor complex)
- manD (hypothetical protein)

Identifier: GO:0004553
Synonyms: O-glucosyl hydrolase activity
Parent terms: is a hydrolase activity, acting on glycosyl bonds
Child terms with annotated genes: lysozyme activity (18); chitinase activity (3); poly(ADP-ribose) glycohydrolase activity (1); cellulase activity (9); mannosidase activity (14); galactosidase activity (5); glucosidase activity (9); trehalase activity (1); fucosidase activity (2); hexosaminidase activity (6); amylase activity (1); cellulose 1,4-beta-cellobiosidase activity (1); mannosyl-glycoprotein endo-beta-N-acetylglucosaminidase activity (1); xylanase activity (1)
